Gene set: positive regulation of signaling (GO:0023056)
Species: Drosophila melanogaster
Database: FlyEnrichr library GO Biological Process 2018
Set type: genes annotated to a Gene Ontology biological process

Genes (14):
Cals, cv-c, dimm, dor, Fife, Flo2, Hrs, mop, RhoGAP92B, Rim, Snx3, sona, Vps35, wls
